Organism: Homo sapiens
Source: Harmonizome dataset DISEASES Text-mining Gene-Disease Association Evidence Scores
Set type: disease
Association: gene-disease associations from automated text-mining of biomedical literature
Measurement: association by text-mining

Genes (115):
- HP (haptoglobin)
- HPR (haptoglobin-related protein)
- PIGA (phosphatidylinositol glycan anchor biosynthesis class A)
- GET1 (guided entry of tail-anchored proteins factor 1)
- CD79A (CD79a molecule)
- CD47 (CD47 molecule)
- SIRPA (signal regulatory protein alpha)
- GPR156 (G protein-coupled receptor 156)
- RHCE (Rh blood group CcEe antigens)
- SLC4A1 (solute carrier family 4 member 1 (Diego blood group))
- CD4 (CD4 molecule)
- IGHV3-11 (immunoglobulin heavy variable 3-11)
- RHD (Rh blood group D antigen)
- CD5 (CD5 molecule)
- GYPE (glycophorin E (MNS blood group))
- CHAD (chondroadherin)
- IGHV4-59 (immunoglobulin heavy variable 4-59)
- CD52 (CD52 molecule)
- CD55 (CD55 molecule (Cromer blood group))
- KEL (Kell metallo-endopeptidase (Kell blood group))
- FCGR1A (Fc gamma receptor Ia)
- PKLR (pyruvate kinase L/R)
- EPB41 (erythrocyte membrane protein band 4.1)
- ABO (ABO, alpha 1-3-N-acetylgalactosaminyltransferase and alpha 1-3-galactosyltransferase)
- CD3G (CD3 gamma subunit of T-cell receptor complex)
- PKM (pyruvate kinase M1/2)
- CLNS1A (chloride nucleotide-sensitive channel 1A)
- CD59 (CD59 molecule (CD59 blood group))
- IGHV5-51 (immunoglobulin heavy variable 5-51)
- F8 (coagulation factor VIII)
- SLC5A8 (solute carrier family 5 member 8)
- TBX3 (T-box transcription factor 3)
- MTSS1 (MTSS I-BAR domain containing 1)
- FYB1 (FYN binding protein 1)
- TRIAP1 (TP53 regulated inhibitor of apoptosis 1)
- CR1 (complement C3b/C4b receptor 1 (Knops blood group))
- PNP (purine nucleoside phosphorylase)
- APOH (apolipoprotein H)
- RNF112 (ring finger protein 112)
- KRT83 (keratin 83)
- C3 (complement C3)
- GCH1 (GTP cyclohydrolase 1)
- F3 (coagulation factor III, tissue factor)
- MIR186 (microRNA 186)
- CD163 (CD163 molecule)
- IGH (immunoglobulin heavy locus)
- IGHV1-69 (immunoglobulin heavy variable 1-69)
- PFDN4 (prefoldin subunit 4)
- CLEC3A (C-type lectin domain family 3 member A)
- CLEC2B (C-type lectin domain family 2 member B)
- CD19 (CD19 molecule)
- STIM1 (stromal interaction molecule 1)
- FUT1 (fucosyltransferase 1 (H blood group))
- ADAMTS13 (ADAM metallopeptidase with thrombospondin type 1 motif 13)
- IGHV3-21 (immunoglobulin heavy variable 3-21)
- CLEC10A (C-type lectin domain containing 10A)
- PRMT2 (protein arginine methyltransferase 2)
- POLR1D (RNA polymerase I and III subunit D)
- G6PD (glucose-6-phosphate dehydrogenase)
- IFNA2 (interferon alpha 2)
- CD79B (CD79b molecule)
- WAS (WASP actin nucleation promoting factor)
- CD38 (CD38 molecule)
- TCN2 (transcobalamin 2)
- IL10 (interleukin 10)
- CTLA4 (cytotoxic T-lymphocyte associated protein 4)
- KRT84 (keratin 84)
- FOXP3 (forkhead box P3)
- SH2D1A (SH2 domain containing 1A)
- NAAA (N-acylethanolamine acid amidase)
- C1S (complement C1s)
- EPO (erythropoietin)
- TINF2 (TERF1 interacting nuclear factor 2)
- UST (uronyl 2-sulfotransferase)
- DGAT1 (diacylglycerol O-acyltransferase 1)
- TFRC (transferrin receptor)
- ALB (albumin)
- CFAP74 (cilia and flagella associated protein 74)
- MIR19A (microRNA 19a)
- IFNB1 (interferon beta 1)
- LCA10
- PREB (prolactin regulatory element binding)
- IL2 (interleukin 2)
- IL6R (interleukin 6 receptor)
- RAG2 (recombination activating 2)
- VWF (von Willebrand factor)
- IL6 (interleukin 6)
- F2 (coagulation factor II, thrombin)
- BST2 (bone marrow stromal cell antigen 2)
- SLC16A2 (solute carrier family 16 member 2)
- IL4 (interleukin 4)
- FASLG (Fas ligand)
- LSS (lanosterol synthase)
- DHCR24 (24-dehydrocholesterol reductase)
- RGMA (repulsive guidance molecule BMP co-receptor a)
- CYCS (cytochrome c, somatic)
- C5 (complement C5)
- DPT (dermatopontin)
- GYPA (glycophorin A (MNS blood group))
- HYLS1 (HYLS1 centriolar and ciliogenesis associated)
- EPOR (erythropoietin receptor)
- LAG3 (lymphocyte activating 3)
- THPO (thrombopoietin)
- ORAI1 (ORAI calcium release-activated calcium modulator 1)
- NR0B2 (nuclear receptor subfamily 0 group B member 2)
- SERPINA2 (serpin family A member 2 (gene/pseudogene))
- B3GAT1 (beta-1,3-glucuronyltransferase 1)
- SERPING1 (serpin family G member 1)
- CBLIF (cobalamin binding intrinsic factor)
- B2M (beta-2-microglobulin)
- SYK (spleen associated tyrosine kinase)
- CSF3 (colony stimulating factor 3)
- CP (ceruloplasmin)
- CD34 (CD34 molecule)
- CD22 (CD22 molecule)

Gene set: autoimmune hemolytic anemia
An autoimmune disease of blood that is characterized by deficient red blood cells caused by auto-antibodies. (Human Disease Ontology, DOID_718)
